GO term: G protein-coupled GABA receptor activity
Species: Homo sapiens
Database: Gene Ontology annotations
Description: Combining with the amino acid gamma-aminobutyric acid (GABA, 4-aminobutyrate) and transmitting the signal across the membrane by activating an associated G-protein; promotes the exchange of GDP for GTP on the alpha subunit of a heterotrimeric G-protein complex.
Identifier: GO:0004965
Synonyms: G-protein coupled GABA receptor activity
Parent terms: is a G protein-coupled receptor activity; is a GABA receptor activity
Aspect: molecular function
Evidence codes: IBA biological aspect of ancestor; IDA direct assay; IEA electronic annotation; IMP mutant phenotype; TAS traceable author statement

Genes annotated directly (3):
- GABBR1 (gamma-aminobutyric acid type B receptor subunit 1): contributes to, IDA PMID:9872316 | enables, IDA PMID:10328880; IMP PMID:36103875; TAS PMID:9069281; IEA; 1 more
- GABBR2 (gamma-aminobutyric acid type B receptor subunit 2): contributes to, IDA PMID:9872316 | enables, TAS PMID:10328880; IEA
- GPR156 (G protein-coupled receptor 156): enables, IEA; IBA

Complexes and other annotated entities (1):
- GABA-B receptor complex: enables, IDA PMID:987231
